Organism: Homo sapiens
Source: miEAA, miRTarBase mature

microRNAs (22):
hsa-miR-19b-1-5p, hsa-miR-4709-5p, hsa-miR-4676-3p, hsa-miR-1208, hsa-miR-452-5p, hsa-miR-4742-3p, hsa-miR-450b-5p, hsa-miR-421, hsa-miR-124-3p, hsa-miR-507, hsa-miR-3680-3p, hsa-miR-5587-5p, hsa-miR-335-3p, hsa-miR-133b, hsa-miR-8064, hsa-miR-6740-5p, hsa-miR-19a-5p, hsa-miR-758-3p, hsa-miR-133a-3p, hsa-miR-892c-3p, hsa-miR-19b-2-5p, hsa-miR-557

microRNA set: CCDC39
